# regulation of centrosome cycle (GO:0046605)

Organism: Caenorhabditis elegans
Source: WormEnrichr library GO Biological Process GeneRIF
Set type: genes linked to the term through PubMed papers that mention both

Genes (16):
air-1, arx-7, cki-2, fzr-1, gsp-1, gsp-2, let-711, lin-23, pam-1, sas-4, sas-5, sel-10, sys-1, tac-1, ubxn-2, zyg-1
